Organism: Homo sapiens
Source: Harmonizome dataset CCLE Cell Line Gene CNV Profiles
Set type: cell line
Association: gene-cell line associations by copy number variation of gene across cell lines
Measurement: copy number variation by microarray

High copy number (435):
RALYL, SMIM3, SEC24B, PPP1R2B, YIPF5, SGCD, KIF4B, HAVCR1, HAVCR2, TIMD4, PCDHB3, PCDHB2, PCDHB1, PCDHB18P, PCDHB19P, PCDHB14, PCDHB15, PCDHB7, PCDHB4, PCDHB5, PCDHB12, PCDHB11, PCDHB13, PCDHB8, PCDHB16,
HMHB1, HAND1, SAP30L, MIR3141, SLC36A1, SLC36A2, ZNF300, SLC36A3, FAT2, CD74, NDST1, RBM22, SYNPO, DCTN4, LSM11, NIPAL4, THG1L, SOX30, TCOF1, SPINK1, SPINK9, MRPL22, GARIN3, MED7, ITK,
CYFIP2, FNDC9, SCGB3A2, C5orf46, PCDHA12, PCDHAC1, PCDHA13, PCDHAC2, SPINK6, SPINK14, SPINK7, SPINK13, PCDHB9, PCDHB10, TAF7, SLC25A2, PCDHGB8P, PCDHGC3, PCDHGC5, PCDHGC4, GNPDA1, RNF14, PCDHB17P, PCDHGB3, PCDHGA11,
PCDHGB4, PCDHGA12, PCDHGB5, PCDHGB6, PCDHGA8, PCDHGA2, PCDHGA1, PCDHGB7, PCDHGA6, PCDHGA7, PCDHGB1, PCDHGA10, PCDHGB2, PCDHGA4, PCDHGA5, PCDHGA3, PCDHGA9, PCDHB6, LOC729080, PCDH12, DELE1, ARHGAP26-AS1, SPRY4, MIR5197, NDFIP1,
ARHGAP26, FBXO38, NR3C1, LARP1, MFAP3, FAM114A2, CNOT8, GEMIN5, SAP30L-AS1, STK32A, DPYSL3, SPARC, GPX3, ZNF300P1, GM2A, CCDC69, ANXA6, RPS14, C5orf52, CLINT1, ADAM19, CDX1, SLC6A7, ARSI, CAMK2A,
IL17B, JAKMIP2, NMUR2, JAKMIP2-AS1, GABRA6, GABRB2, LOC100505658, ARAP3, RELL2, FCHSD1, HDAC3, DIAPH1, PCDH1, TNIP1, FAXDC2, G3BP1, HTR4, ATOX1, GLRA1, NUDCD2, CCNG1, MYOZ3, GRPEL2, PCYOX1L, PDGFRB,
CSF1R, PPP2R2B-IT1, HMGXB3, SLC26A2, TIGD6, ADRB2, PPARGC1B, IL12B, UBLCP1, LOC285627, ARHGEF37, LOC285629, ADRA1B, C1QTNF2, CCNJL, FABP6, TTC1, PWWP2A, SPINK5, GRIA1, PTTG1, ZBED8, SLU7, MIR3142, MIR146A,
RNF145, GABRG2, KCTD16, CARMN, MIR143, MIR145, CSNK1A1, GALNT10, LOC285626, MIR548F3, HMMR, MAT2B, AFAP1L1, EBF1, SH3TC2, ABLIM3, IRGM, GABRA1, RIC8B, RFX4, LOC100287944, POU4F3, ATP10B, MIR3912, NPM1,
GABRP, LINC01366, MIR378E, C5orf58, FOXI1, LCP2, GPR151, MIR585, PCDHA11, PDE6A, GRXCR2, PRELID2, EFCAB9, KCNMB1, UBTD2, SH3PXD2B, TLX3, FGF18, SPDL1, TCERG1, PLAC8L1, SH3RF2, MIR218-2, RPL26L1, LOC100268168,
ERGIC1, SNORA74B, ATP6V0E1, BNIP1, CREBRF, NKX2-5, RANBP17, STC2, LOC285593, RBM27, PPP2R2B, LARS1, DUSP1, NEURL1B, BOD1, RARS1, KCNIP1, FBLL1, MIR103A1, MIR103B1, PANK3, WWC1, FBXW11, FLJ16171, NSG2,
C5orf47, CPEB4, MIR4634, MSX2, DRD1, SFXN1, HRH2, TACR3, TUBD1, TENM2, CPLX2, ARHGEF38-IT1, PPA2, CXXC4, INSYN2B, TET2, ARHGEF38, BICC1, INTS12, GMCL2, PHYKPL, HNRNPAB, CLTB, KIAA1191, ARL10,
NOP16, HIGD2A, ZNF354A, CLK4, LOC202181, FAF2, RNF44, AACSP1, ZFP2, ZNF454, ZNF879, ZNF354C, GRM6, DOCK2, SIMC1, RMND5B, NHP2, PROP1, CDHR2, MIR4281, SNCB, EIF4E1B, TSPAN17, B4GALT7, FGFR4,
HK3, ZNF346, RAB24, MXD3, PRELID1, LOC100507387, LOC643201, NSD1, STBD1, N4BP3, ZNF354B, MIR4450, GPRIN1, SLC34A1, F12, GRK6, PRR7, PFN3, PRR7-AS1, RGS14, LMAN2, RUFY1, UIMC1, UNC5A, TMED9,
PDLIM7, DDX41, FAM193B, DOK3, DBN1, HNRNPH1, FAM153B, LOC728554, ART3, NUP54, COL23A1, SCARB2, FAM47E-STBD1, FAM47E, FAM153CP, SULT1E1, CSN1S1, CSN2, RCHY1, THAP6, STATH, HTN1, HTN3, CSN1S2AP, CXCL11,
CXCL10, RUFY3, SMR3B, USO1, G3BP2, CCDC158, RBPMS, RASGEF1C, MAML1, CDKL2, ODAPH, SULT1B1, UGT2A1, UGT2A2, MAPK9, UGT2B4, CSN1S2BP, PRR27, FDCSP, ODAM, CXCL9, CSN3, OPRPN, ADAMTS2, AMTN,
CABS1, CANX, JCHAIN, UTP3, ENAM, LOC441025, PARM1, GRSF1, SQSTM1, MGAT4B, LTC4S, MIR1229, TBC1D9B, MRNIP, MIR340, RNF130, DCK, PAX8-AS1, MUC7, TMC1, SDAD1, GC, SCGB3A1, AMBN, SMR3A,
NAAA, PPEF2, FLT4, BTC, CXCL2, SPATA31J1, HEIH, LINC00847, MOB1B, EPGN, ZFP62, GFPT2, CNOT6, MGAT1, PCDHA10, OR2Y1, PAX8, COX18, NPFFR2, PF4V1, CXCL1, GOLGA6L9, RPS17, AREG, ANKRD17,
EREG, UBE2Q2P2, CXCL3, CXCL6, PPBPP2, CXCL8, PPBP, PF4, CXCL5, BTNL9

Low copy number (753):
LINC00426, BIN3, ADAM8, RNF39, NAV1, ILRUN, UTF1, KNDC1, MIR202, VENTX, ZDHHC22, EYS, CAMTA1, SYNPO2, TMPRSS13, RIN3, LOC100134317, LINC00665, LOC285768, SPTLC3, AJAP1, GNS, MIR548Z, MIR548C, CPNE4,
KIRREL3, DLC1, CCAR2, RASSF3, PRDM16, DUBR, MIR4647, TMEM151B, HSP90AB1, SLC35B2, NFKBIE, SLC29A1, SPATS1, MIR4642, DRC5, FBXO9, CDC5L, PGK2, CRISP2, CRISP3, RHAG, C6orf141, GLYATL3, GSTA3, MRPL14,
TMEM63B, CAPN11, ENPP4, ENPP5, TDRD6, ANKRD66, SLC25A27, PLA2G7, GSTA4, AARS2, CILK1, GCM1, CRISP1, MMUT, DEFB112, DEFB110, DEFB113, DEFB133, DEFB114, CENPQ, CFAP97D1, SOST, DUSP3, DHX8, ETV4,
GSTA5, MIR133B, IL17A, IL17F, MIR206, MCM3, LINC03040, PAQR8, EFHC1, ADAMTS17, GSTA7P, LOC730101, TFAP2D, MIR5685, RPS16P5, ELOVL5, CCDC74B, MED15P9, ADGRF5, VEGFA, GTPBP2, MAD2L1BP, MRPS18A, RSPH9, MEP1A,
MPP3, GUCA1B, MRPS10, KLHL31, MEOX1, MIR2117, ARL4D, TFAP2B, ADGRF4, PIK3CA, DLK2, LRRC73, TJAP1, POLR1C, YIPF3, XPO5, ADGRF1, POLH, CYP39A1, OPN5, ADGRF2P, DNPH1, ZNF318, CRIP3, TTBK1,
SLC22A7, GUCA1A, LRRC1, PGC, FRS3, PRICKLE4, TOMM6, TRAM2, MIR586, MIR4641, RUNX2, TBCC, ATP6V0CP3, PEX39, BICRAL, RPL7L1, TNFRSF21, PTK7, SRF, CUL9, TFEB, MRPL2, PTCRA, PEX6, PPP2R5D,
CUL7, MEA1, RRP36, GNMT, CNPY3, KLHDC3, KLC4, LINC01512, TSPO2, OARD1, APOBEC2, TREML1, TREM2, TREML3P, TREML5P, TREM1, TREML4, NCR2, MED20, BYSL, TAF8, TMEM14A, NBR1, TMEM106A, CCDC200,
FOXP4, TREML2, UBR2, PRPH2, TDRG1, OCLN, UNC5CL, NFYA, CCL20, PCDH15, PTCHD4, USP49, MIR5702, G6PC1, VAT1, PTGES3L-AARSD1, RND2, AARSD1, RPL27, IFI35, PTGES3L, NBR2, SLC19A3, ABCC10, LINC00951,
TRERF1, LINC00910, LOC646736, C6orf132, MOCS1, PKHD1, OR11A1, OR12D2, OR12D3, OR14J1, OR5V1, OR10C1, TRIM27, LOC401242, ZNF311, LOC100129636, OR2B3, OR2W1, OR2J3, LINC00671, AOC4P, RUNDC1, P3H4, FKBP10, JUP,
MFF, MIR5703, ODAD4, TM4SF20, SLC19A4P, NT5C3B, KLHL10, KLHL11, COA3, CNTD1, WNK4, VPS25, AOC3, AOC2, RAMP2, BECN1, RAMP2-AS1, PSME3, GSTA1, IRS1, DAW1, KCNK16, OR2H1, GUSBP2, CCND3,
NKIRAS2, CNP, DNAJC7, ZNF385C, COL4A3, GHDC, KCNK17, HCRTR2, GFRAL, RCAN2, HLA-B, ACLY, ADCY10P1, GABBR1, HLA-F, UBD, LOC554223, HCG4, ZNF391, ZNF204P, ZNF184, VN1R10P, POM121L2, ZNF165, ZSCAN12P1,
OR2B6, MAS1L, ZSCAN26, NKAPL, ZKSCAN4, ZSCAN9, TOB2P1, SCAND3, ZSCAN31, GPX5, ZKSCAN3, ZSCAN12, ZSCAN23, HLA-G, LINC01012, DHX58, HSPB9, KAT2A, AGFG1, HCRT, KCNH4, STAT5B, PRSS16, RAB5C, MIR3143,
H2BC12, H4C9, H2BC11, H2AC11, H2AC12, OR2B2, LOC151484, GPR55, H2AC17, H3C12, H2BC17, SPHKAP, POTEF, LOC100270746, ZKSCAN8, FKBPL, MOG, ZFP57, ATF6B, ZSCAN16, KIF6, GPX6, PGBD1, H2AC16, H1-5,
H3C10, H2BC13, LOC100131289, H2AC13, H2BC14, H2AC14, H4C11, H2AC15, H2BC15, H4C12, GUSBP4, PLEKHH3, CNTNAP1, COASY, CCR10, TUBG1, MLX, EZH1, TUBG2, PSMC3IP, HSD17B1, NAGLU, KCNK5, CAVIN1, MDC1,
TUBB, FLOT1, IER3, SDHAP1, SAYSD1, SACK1B, SNORD82, SNORA75, SNORD20, B3GNT7, LINC00471, SPATA3-AS1, SPATA3, HTR2B, PSMD1, PDE6D, MIR1471, PTMA, COPS7B, NPPC, C2orf72, GSTA2, RAB23, BAG2, H4C13,
H3C11, TEX44, NYAP2, NRM, PPP1R18, C6orf136, DHX16, ATAT1, MTUS2-AS1, LOC151475, CAB39, LINC00544, LINC00297, UBL3, IFITM4P, RHBDD1, LINC01015, CD2AP, EEF1DP3, MAPK13, MIR5010, RETREG3, STAT3, KIFC1, ZBTB9,
LOC100131047, BRPF3, COL21A1, ARMC9, NUCLEOLIN, MIR4777, TAPBP, DAXX, PFDN6, RGL2, ZBTB22, MIR1275, SMIM29, HMGA1, RPS10, RPS10-NUDT3, NUDT3, CYP21A1P, TNXA, CYP21A2, BEND6, AIF1, CLPSL2, ALPP, BMP5,
DEF6, ZNF76, FANCE, RPL10A, MDGA1, OR2H2, SNORD32B, SPDEF, PACSIN1, PPP1R11, POLR1H, ITM2C, SFTA2, DDR1, VARS2, MIR4640, GTF2H4, MUC21, LINC01016, LEMD2, MLN, HLA-F-AS1, WDR46, B3GALT4, RPS18,
UQCC2, CCDC167, RNF8, PIM1, MCCD1, ATP6V0A1, DAAM2, GLO1, STAT5A, HLA-DRA, MIR5004, CUTA, PHF1, BAK1, LINC00336, GGNBP1, SNORD84, TSBP1, ATP6V1G2, NFKBIL1, TNF, LTA, LTB, NCR3, LST1,
LHFPL5, SRPK1, DXO, WHR1, C4A, C4B_2, C4B, MIR1236, SLC16A14, LY6G5B, MIR4646, APOM, LY6G5C, CSNK2B, GPANK1, C6orf47, MIR5690, ARMC12, QRFPR, POTEM, ECEL1, ETV7, ECEL1P2, BNIP5, TEAD3,
SCUBE3, GNL1, HLA-E, CMTR1, MUC22, C6orf15, CDSN, MUCL3, MICB, RXRB, COL11A2, HLA-DPA1, SLC39A7, HCG25, VPS52, HSD17B8, MIR219A1, RING1, MSL3B, HJURP, NRSN1, MRS2, KAAG1, NEU2, PPIL1,
ZNF451, KIAA1586, ITPR3, TBC1D22B, TMEM217, ABT1, ZNF322, CDKN1A, RAB44, CLPS, PPP1R10, MIR877, ABCF1, PRR3, MRPS18B, BTNL2, SYNGAP1, SNRPC, ZFAND3, HDGFL1, DDX39B, SNORD117, SRSF3, NMUR1, ATP6V1G2-DDX39B,
HCG27, HLA-C, TCF19, POU5F1, SNORD48, SNHG32, NEU1, HSPA1B, SNORD52, C2, EHMT2, CFB, ZBTB12, SLC44A4, SAPCD1, VWA7, VARS1, DDAH2, LY6G6D, ABHD16A, CLIC1, MPIG6B, LY6G6F, LY6G6C, LY6G6E,
MSH5, MSH5-SAPCD1, SKIC2, NELFE, TNXB, TCP11, ALDH5A1, CLPSL1, HLA-DMB, SPP2, TIGD1, EIF4E2, CHRNG, CHRND, MIR5001, ALPI, SNORC, EFHD1, PXT1, PPARD, TULP1, RNF5, EGFL8, AGPAT1, PPT2-EGFL8,
PPT2, LOC100507547, PRRT1, PSORS1C1, COL4A4, TINAG, LINC00240, HLA-DOA, BRD2, LOC100286922, ACOT13, TDP2, C6orf62, SCARNA6, SCARNA5, SAG, C6orf89, STK38, TINAGL1, HLA-DQA2, HCG11, HMGN4, LOC285819, BTN1A1, H3C8,
H2BC10, BTN3A2, BTN2A2, BTN2A3P, H4C6, H4C7, H3C7, H2BC9, MIR3925, PI16, HCG23, KATNAL1, H2AC4, TAF11, BLTP3A, HLA-DMA, HSPA1A, HSPA1L, LSM2, SLC26A8, MAPK14, FBXO36, BAG6, SNORA38, GPSM3,
AGER, PBX2, MEDAG, KCNJ13, GIGYF2, SP100, SP140, GMNN, LINC01226, HLA-L, RPP21, PEF1, H2AC2P, SLC17A4, SLC17A1, GAR1, FABP3, ARL4C, BTN3A3, UGT1A1, OR11H12, GLP1R, USP40, ATG16L1, HCRTR1,
DNAJB3P, OR2J2, GRM4, MTCH1, H4C8, BTN3A1, H1-2, H3C2, H4C2, H4C1, H3C1, H1-1, DNAH8, ZNF185, CYTOR, PSORS1C3, KIAA0319, SLC17A2, PRRC2A, PSMB8, PSMB8-AS1, TAP2, TRIM38, RRH, RIPOR2,
MIR4462, SERINC2, H2AC1, H2BC1, LINC00398, CFI, ZCCHC17, SNRNP40, TRIM40, TRIM10, TRIM15, TRIM26, SLC17A3, TEX26-AS1, DGKD, LOC642426, BRCA1, PNPLA1, CMAHP, FGD2, SCGN, H1-3, COL16A1, PRL, ANKS1A,
SUPT3H, NKAIN1, USPL1, PROX2, FCF1, YLPM1, DLST, RPS6KL1, AREL1, FOS, LINC01220, PGF, NEK9, TMED10, JDP2, ACOT6, PNMA1, DNAL1, ACOT4, NBAT1, PITX2, ENPEP, NOTCH4, GCLC, COPS8,
LRIT3, SP110, LINC01061

Set: TUHR14TKB
A immortal human kidney-derived cell line cell that has the characteristics: Japanese renal carcinoma cells. Cell growth is slow. (Cell Line Ontology, CLO_0050897)
